Gene set: Lafora disease
Species: Homo sapiens
Database: Enrichr library Rare Diseases AutoRIF ARCHS4 Predictions
Set type: genes associated with a disease
Resource: https://amp.pharm.mssm.edu/geneshot/

Genes (200):
ABCA2, ABHD12, ABR, ACO2, ACP2, ACP5, ACSL1, AGAP3, AMPD3, ARHGAP31, ARHGEF10L, ARHGEF11, ARL8A, ASPNAT, ATP1A3, ATP2A2, ATP2B2, ATP6AP1, ATP6V0A1, ATP6V1B2, BCL2L2, BIN1, C1QA, C1QC, CADM3,
CALM3, CAMK2A, CAMK2B, CAMKK2, CAMTA2, CCR5, CCRL2, CD14, CD163, CD68, CEBPB, CHMP4B, CHN1, CLSTN3, CPLX2, CREG1, CSF1R, CTSB, CTSD, CTSZ, CXCL3, CYP27A1, DAGLA, DENND5A, DLG4,
DNAJB2, DNAJC5, DNAJC6, DNM1, DOCK4, DUSP3, EHD1, EMILIN2, EPB41L3, FAIM2, FBXL16, FCGRT, FOLR2, FTL, GAA, GABARAPL1, GABBR1, GAS7, GDI1, GM2A, GPR84, GRIN1, GRINA, GRN, HCN2,
HIVEP2, HPCAL4, ICAM1, IDS, IER3, IFI30, IL1RN, IQSEC1, IRAK2, KCNA2, KCNJ9, KCNT1, KIAA0513, KIAA0930, KIF5A, LAMP1, LDHD, LGI3, LGMN, LILRB2, LILRB4, LILRB5, LYNX1, MAN2B1, MAP1A,
MAP3K10, MAPRE3, MGAT1, MMP19, MMP9, MRAS, MSC, MTURN, MYO18A, NAPA, NCDN, NCS1, NDRG2, NDRG4, NINJ1, NPL, OGFR, OPTN, PACSIN1, PDE4A, PDE4DIP, PFKFB3, PHYHIP, PILRA, PIM3,
PIP5K1C, PKD2L1, PLAUR, PLD3, PLEKHM2, PLEKHO2, PNMA8B, PPARD, PPP2R2C, PPP3R1, PRKACA, PRKAR1B, PRNP, PSAP, RAB3A, RAB7B, RALGDS, RASSF4, RGL1, RNASE1, RNF19B, RTN2, RUSC2, SCN1B, SEMA6B,
SHISA4, SIGLEC1, SIRPA, SLC12A5, SLC15A3, SLC17A7, SLC1A2, SLC2A6, SLC43A2, SLC66A2, SLC6A17, SLCO2B1, SNAP25, SNCB, SOD2, SPHK1, SPRYD3, SPTBN4, SQOR, SRC, STAB1, STX1B, STXBP1, SV2B, SYN1,
SYN2, SYNPO, SYP, TEF, THRA, TICAM1, TMBIM1, TMEM127, TMEM63B, TNF, TNIP1, TOLLIP, TOM1, TOM1L2, TP53INP2, TPPP, TRIP10, TRPM2, USF2, VSIG4, VSNL1, WBP2, WI2-1896O14.1, YWHAG, ZC3H12A
